Anileridine Action Pathway
Mus musculus, SMPDB, Enrichment Map gene sets

Identifier: SMP0000674
Note: members projected from human orthologs

Genes (25):
- Adra1a (adrenergic receptor, alpha 1a)
- Atp1a1 (ATPase, Na+/K+ transporting, alpha 1 polypeptide)
- Atp1a2 (ATPase, Na+/K+ transporting, alpha 2 polypeptide)
- Atp1a3 (ATPase, Na+/K+ transporting, alpha 3 polypeptide)
- Atp1b1 (ATPase, Na+/K+ transporting, beta 1 polypeptide)
- Atp1b2 (ATPase, Na+/K+ transporting, beta 2 polypeptide)
- Atp1b3 (ATPase, Na+/K+ transporting, beta 3 polypeptide)
- Cacna1a (calcium channel, voltage-dependent, P/Q type, alpha 1A subunit)
- Cacna2d2 (calcium channel, voltage-dependent, alpha 2/delta subunit 2)
- Cacnb1 (calcium channel, voltage-dependent, beta 1 subunit)
- Chrna4 (cholinergic receptor, nicotinic, alpha polypeptide 4)
- Chrnb2 (cholinergic receptor nicotinic beta 2 subunit)
- Drd1 (dopamine receptor D1)
- Grin1 (glutamate receptor, ionotropic, NMDA1 (zeta 1))
- Grin2a (glutamate receptor, ionotropic, NMDA2A (epsilon 1))
- Htr1a (5-hydroxytryptamine (serotonin) receptor 1A)
- Kcnd2 (potassium voltage-gated channel, Shal-related family, member 2)
- Oprm1 (opioid receptor, mu 1)
- Pcsk2 (proprotein convertase subtilisin/kexin type 2)
- Pomc (pro-opiomelanocortin-alpha)
- Scn10a (sodium channel, voltage-gated, type X, alpha)
- Scn1b (sodium channel, voltage-gated, type I, beta)
- Slc6a2 (solute carrier family 6 (neurotransmitter transporter, noradrenalin), member 2)
- Slc6a3 (solute carrier family 6 (neurotransmitter transporter, dopamine), member 3)
- Slc6a4 (solute carrier family 6 (neurotransmitter transporter, serotonin), member 4)
